Organism: Saccharomyces cerevisiae S288C
Source: Saccharomyces Genome Database phenotype annotations

Genes whose perturbation gives this phenotype (1):
- NCW2 (Ncw2p): null, classical genetics, increased rate of entry into stationary phase PMID:33945065

Phenotype: entry into G0 (stationary phase): increased rate
Entry of cells into the G0 or stationary phase of the mitotic cell cycle, where they enter a quiescent state.
